Organism: Danio rerio
Source: Gene Ontology annotations
Aspect: biological process
Evidence codes: IBA biological aspect of ancestor; IEA electronic annotation; IGI genetic interaction; IMP mutant phenotype; ISS sequence or structural similarity

Genes annotated directly (6):
- pcsk9 (proprotein convertase subtilisin/kexin type 9): involved in, IEA
- hm13 (histocompatibility (minor) 13): acts upstream of or within, IMP PMID:15998642
- msx1b (muscle segment homeobox 1b): acts upstream of or within, IGI with ZFIN:ZDB-MRPHLNO-100802-1 PMID:20622853
- clu (clusterin): acts upstream of or within, IMP PMID:25434681
- phf8 (PHD finger protein 8): acts upstream of or within, IGI with msx1b, ZFIN:ZDB-MRPHLNO-100802-1 PMID:20622853
- park7 (parkinson protein 7): involved in, ISS

Genes annotated directly: involved in, IBA (4):
egln1a, egln1b, egln3, sigmar1

Further genes annotated to more specific terms (32):
kdm5c gper1 gsk3bb agap2 tp53 faim2b ogg1 yju2 gdnfa ngfb casp9 si:ch211-284o19.8 cntf grinab fbxw7 gsk3ba ngfa vstm2lb cdk10 tmbim1a vstm2la crlf1b caspb ntf3 cpeb4a
rilpl1 ntf4 casp10 retreg1 glra4a psenen caspa

GO term: regulation of neuron apoptotic process
Any process that modulates the occurrence or rate of cell death by apoptotic process in neurons.
Identifier: GO:0043523
Synonyms: regulation of apoptosis of neuronal cells; regulation of apoptosis of neurons; regulation of neuron programmed cell death; regulation of neuronal cell programmed cell death; regulation of programmed cell death of neuronal cells; regulation of programmed cell death, neurons
Parent terms: is a regulation of apoptotic process
Regulates: regulates neuron apoptotic process
Child terms with annotated genes: negative regulation of neuron apoptotic process (23); positive regulation of neuron apoptotic process (9); regulation of oxidative stress-induced neuron intrinsic apoptotic signaling pathway (1)
